Organism: Canis lupus familiaris
Source: Gene Ontology annotations
Aspect: molecular function
Evidence codes: IBA biological aspect of ancestor; IEA electronic annotation

Genes annotated directly (3):
- LOC119876970 (STEAP4 metalloreductase): enables, IBA; IEA
- STEAP3 (STEAP3 metalloreductase): enables, IEA
- STEAP2 (STEAP2 metalloreductase): enables, IBA; IEA

GO term: ferric-chelate reductase (NADPH) activity
Catalysis of the reaction: 2 a Fe(II)-siderophore + NADP+ + H+ = 2 a Fe(III)-siderophore + NADPH.
Identifier: GO:0052851
Synonyms: ferric reductase, NADPH-dependent activity
Parent terms: is a ferric-chelate reductase activity
